# PD228332

Organism: Homo sapiens
Source: Probes & Drugs

Targets (7):
- CYP2C19 (cytochrome P450 family 2 subfamily C member 19): biochemical pActivity 4.7
- ALDH1A1 (aldehyde dehydrogenase 1 family member A1): biochemical pActivity 4.85
- KMT2A (lysine methyltransferase 2A): biochemical pActivity 5.05
- CYP2C9 (cytochrome P450 family 2 subfamily C member 9): biochemical pActivity 4.8
- MEN1 (menin 1): biochemical pActivity 5.05
- CYP3A4 (cytochrome P450 family 3 subfamily A member 4): biochemical pActivity 5.3
- CYP2D6 (cytochrome P450 family 2 subfamily D member 6 (gene/pseudogene)): biochemical pActivity 4.85
